Organism: Candida albicans SC5314
Source: Gene Ontology annotations
Aspect: molecular function
Evidence codes: IBA biological aspect of ancestor; IEA electronic annotation

Genes annotated directly (1):
- CAALFM_C111610CA (uncharacterized protein): enables, IEA; IBA

GO term: L-serine O-acetyltransferase activity
Catalysis of the reaction: L-serine + acetyl-CoA = O-acetyl-L-serine + CoA.
Identifier: GO:0009001
Parent terms: is a serine O-acyltransferase activity; is a O-acetyltransferase activity; is a amino acid acyltransferase activity
